# natriuretic peptide receptor activity

Organism: Drosophila melanogaster
Source: Gene Ontology annotations
Aspect: molecular function
Evidence codes: ISS sequence or structural similarity

Combining with a natriuretic peptide and transmitting the signal to initiate a change in cell activity.

Genes annotated directly (1):
- CG14877 (uncharacterized protein): enables, ISS

Identifier: GO:0016941
Parent terms: is a peptide receptor activity
